Disease: molybdenum cofactor deficiency type C
Species: Rattus norvegicus
Database: Rat Genome Database disease ontology annotations
Description: A molybdenum cofactor deficiency that has material basis in homozygous mutation in the GPHN gene on chromosome 14q23.
Identifier: DOID:0111166
Synonyms: combined deficiency of sulfite oxidase, xanthine dehydrogenase and aldehyde oxidase type C; MOCODC; MOCOD type C; molybdenum cofactor deficiency complementation group C; sulfite oxidase deficiency due to molybdenum cofactor deficiency type C
Parent terms: is a molybdenum cofactor deficiency
Evidence codes: ISO sequence orthology

Genes annotated directly (1):
- Gphn (gephyrin): ISO from CTD; ISO from OMIM; ISO from ClinVar PMID:11095995
